Organism: Gallus gallus
Source: Gene Ontology annotations
Aspect: biological process
Evidence codes: IBA biological aspect of ancestor; IEA electronic annotation; ISS sequence or structural similarity

Genes annotated directly (3):
- EOMES (eomesodermin): involved in, IEA
- LHX1 (LIM homeobox 1): involved in, ISS
- SOX7 (SRY-box 7): involved in, IEA

Genes annotated directly: involved in, IBA (4):
- DUSP4 (dual specificity phosphatase 4)
- SOX17 (SRY-box 17)
- DUSP1 (dual specificity phosphatase 1)
- DUSP5 (dual specificity phosphatase 5)

Further genes annotated to more specific terms (23):
A0A8V0ZI40, BRD3, CDC73, COL12A1, COL6A1, COL8A1, CTR9, FN1, INHBA, ITGA4, ITGA7, ITGAV, ITGB2, ITGB5, LAMA3, LAMB1, MIXL1, MMP15, MMP2, MMP9, PAF1, RTF1, SETD2

GO term: endoderm formation
The formation of the endoderm during gastrulation.
Identifier: GO:0001706
Parent terms: is a formation of primary germ layer; part of endoderm development
Child terms with annotated genes: endodermal cell differentiation (24)
